LINC02319
Homo sapiens, Enrichr library lncHUB lncRNA Co-Expression

Set type: genes whose expression correlates most with the named gene across public RNA-seq samples
Resource: https://amp.pharm.mssm.edu/lnchub/

Genes (100):
IDNK, ITGA4, DLEC1, SSX2B, MGMT, FAHD2A, OR2G3, LCAT, CYP2C19, FXN, OR2G2, GYS2, ICAM3, CYP8B1, OIT3, KLKB1, RGPD2, MAGED1, CZIB, LECT2, CLEC1B, DHRS4L2, CIDEB, UROS, APOF,
FSHR, ASPDH, HS3ST3B1, CCDC17, SSX2, MYMX, HPGDS, ADH4, PTCRA, CHST12, PLGLB1, TMIGD2, GAB3, QTGAL, RIPPLY1, ZBTB25, C20orf203, VPREB1, PAGE5, RGPD1, NAT2, SEPTIN6, DNAJC25, C16orf86, HAUS7,
CYP2C8, ATP6AP1L, LRRC28, HINT2, GDF2, COLEC10, KDM8, UROD, CBFA2T3, FAM78A, HEMGN, RTRAF, CD160, ANGPTL6, SLC22A10, LPAR4, ADAMTS13, TBXA2R, HBD, TTC36, C22orf15, RHCE, TZMP1, CFAP157, CYP3A43,
CYP4A22, SLC25A47, GMFG, CCS, CD96, TREX2, CLEC4G, CERKL, ACSF3, RAB37, C8A, MSRB2, GFI1B, TESPA1, PTGER2, IGLL1, FUOM, IGFALS, P3H1, INAFM1, APOA5, AFM, SAXO4, PAGE3, ARMC5
